Organism: Homo sapiens
Source: miEAA, miRPathDB GO Molecular function mature

microRNAs (2):
- hsa-miR-125b-5p
- hsa-miR-191-5p

microRNA set: hydrolase activity hydrolyzing O-glycosyl compounds
